# GO0070761 pre snornp complex

Organism: Homo sapiens
Source: miEAA, miRWalk GO mature

microRNAs (8):
hsa-let-7b-5p, hsa-miR-124-3p, hsa-miR-149-5p, hsa-miR-192-5p, hsa-miR-215-5p, hsa-miR-221-3p, hsa-miR-24-3p, hsa-miR-31-5p
